Organism: Bos taurus
Source: Gene Ontology annotations
Aspect: biological process
Evidence codes: IEA electronic annotation

Genes annotated directly (1):
- TNFAIP3 (TNF alpha induced protein 3): involved in, IEA

GO term: negative regulation of toll-like receptor 5 signaling pathway
Any process that stops, prevents, or reduces the frequency, rate, or extent of toll-like receptor 5 signaling pathway.
Identifier: GO:0034148
Synonyms: negative regulation of TLR5 signaling pathway; negative regulation of toll-like receptor 5 signalling pathway
Parent terms: is a negative regulation of immune system process; is a negative regulation of signal transduction; is a regulation of toll-like receptor 5 signaling pathway
Regulates: negatively regulates toll-like receptor 5 signaling pathway
